Organism: Mus musculus
Source: miEAA, GO Annotations indirect mature

microRNAs (13):
mmu-miR-1195 mmu-miR-1199-5p mmu-miR-139-5p mmu-miR-1896 mmu-miR-298-5p mmu-miR-3082-5p mmu-miR-3089-5p mmu-miR-5135 mmu-miR-693-3p mmu-miR-706 mmu-miR-709 mmu-miR-759 mmu-miR-804

microRNA set: fatty-acyl-CoA catabolic process (GO:0036115)
